Organism: Homo sapiens
Source: Probes & Drugs

Targets (4):
- CA1 (carbonic anhydrase 1): biochemical pActivity 6.35
- CA9 (carbonic anhydrase 9): biochemical pActivity 6.53
- CA4 (carbonic anhydrase 4): biochemical pActivity 5.02
- CA2 (carbonic anhydrase 2): biochemical pActivity 7.13

Compound: WAY-602455
